positive regulation of telomeric loop disassembly
Homo sapiens, Gene Ontology annotations

Any process that activates or increases the frequency, rate or extent of telomeric loop disassembly.

Identifier: GO:1904535
Synonyms: positive regulation of T loop disassembly; up regulation of T loop disassembly; up regulation of telomeric loop disassembly; up-regulation of T loop disassembly; up-regulation of telomeric loop disassembly; upregulation of T loop disassembly
Parent terms: is a positive regulation of telomere maintenance; is a regulation of telomeric loop disassembly
Regulates: positively regulates telomeric loop disassembly
Child terms with annotated genes: positive regulation of telomeric D-loop disassembly (1)
Aspect: biological process
Evidence codes: IEA electronic annotation; ISS sequence or structural similarity

Genes annotated directly (1):
- RTEL1 (regulator of telomere elongation helicase 1): involved in, ISS; IEA

Further genes annotated to more specific terms (1):
- POT1 (protection of telomeres 1)
